GSK1122999
Homo sapiens, Probes & Drugs

Targets (13):
- ACVR1B (activin A receptor type 1B): inhibitor; biochemical pActivity 5.93
- ADCK1 (aarF domain containing kinase 1): inhibitor; biochemical pActivity 5.89
- CHUK (component of inhibitor of nuclear factor kappa B kinase complex): biochemical pActivity 5.6
- HASPIN (histone H3 associated protein kinase): inhibitor
- IKBKB (inhibitor of nuclear factor kappa B kinase subunit beta): inhibitor; biochemical pActivity 7.0
- LCK (LCK proto-oncogene, Src family tyrosine kinase): biochemical pActivity 4.7
- PIK3CA (phosphatidylinositol-4,5-bisphosphate 3-kinase catalytic subunit alpha): inhibitor; biochemical pActivity 6.54
- PIK3CD (phosphatidylinositol-4,5-bisphosphate 3-kinase catalytic subunit delta): inhibitor; biochemical pActivity 6.75
- PKN1 (protein kinase N1): inhibitor; biochemical pActivity 5.69
- PKN2 (protein kinase N2): inhibitor; biochemical pActivity 5.69
- RAB5C (RAB5C, member RAS oncogene family): inhibitor; biochemical pActivity 5.92
- ROCK1 (Rho associated coiled-coil containing protein kinase 1): biochemical pActivity 6.1
- TTN (titin): inhibitor; biochemical pActivity 6.05
